Compound: PD227201
Species: Homo sapiens
Database: Probes & Drugs

Targets (10):
- ALDH1A1 (aldehyde dehydrogenase 1 family member A1): biochemical pActivity 4.5
- CASP1 (caspase 1): biochemical pActivity 5.3
- CASP7 (caspase 7): biochemical pActivity 5.3
- GAA (alpha glucosidase): biochemical pActivity 4.45
- GLA (galactosidase alpha): biochemical pActivity 4.5
- HPGD (15-hydroxyprostaglandin dehydrogenase): biochemical pActivity 4.65
- HSD17B10 (hydroxysteroid 17-beta dehydrogenase 10): biochemical pActivity 5.0
- KDM4E (lysine demethylase 4E): biochemical pActivity 4.5
- LEF: biochemical pActivity 4.9
- M1AAP: biochemical pActivity 4.18
